GO term: actomyosin
Species: Danio rerio
Database: Gene Ontology annotations
Description: Any complex of actin, myosin, and accessory proteins.
Identifier: GO:0042641
Synonyms: actomyosin complex; actomyosin structure
Parent terms: is a cellular anatomical structure; part of actin cytoskeleton
Child terms with annotated genes: stress fiber (24)
Aspect: cellular component
Evidence codes: IBA biological aspect of ancestor

Genes annotated directly (1):
- cdc42bpab (CDC42 binding protein kinase alpha (DMPK-like) b): is active in, IBA

Further genes annotated to more specific terms (24):
evla zyx dst coro1cb fhl3a daam1b afap1 dctn4 si:ch211-236d3.4 xirp1 fhl3b dixdc1b pdlim2 xirp2a evlb gas2l2 bloc1s6 pdlim7 gas2l1 pdlim3b si:ch211-218o21.4 fermt2 palld afap1l1a
